Gene list: Diastema Of Teeth
Species: Homo sapiens
Database: Harmonizome dataset DisGeNET Gene-Disease Associations
Link: https://www.disgenet.org/browser/0/1/0/C0011998
Set type: disease
Association: gene-disease associations curated from genetic association studies
Measurement: genetic association by data aggregation from genome-wide association and other genetic association studies

Genes (9):
- ACTL6B (actin like 6B)
- UBE3B (ubiquitin protein ligase E3B)
- PACS1 (phosphofurin acidic cluster sorting protein 1)
- CHSY1 (chondroitin sulfate synthase 1)
- KDM5C (lysine demethylase 5C)
- IFT57 (intraflagellar transport 57)
- HMGB3 (high mobility group box 3)
- MGAT2 (alpha-1,6-mannosyl-glycoprotein 2-beta-N-acetylglucosaminyltransferase)
- NHS (NHS actin remodeling regulator)
